Gene list: Depression, Bipolar
Species: Homo sapiens
Database: Enrichr library DisGeNET
Set type: genes associated with a disease
Resource: https://www.disgenet.org

Genes (60):
BDNF, ACE, GAD1, SP4, NCAM1, CPLX1, PSMD9, BHLHE40, MTHFR, GRIK2, NR3C1, TRPC3, TENM4, GRIK4, DRD1, NTRK1, S100B, CACNA1D, PER3, AANAT, WFS1, ATP1A3, COMT, PVALB, INS,
TPH2, SERPINA1, NTNG2, SNAP25, TRPM2, SLC5A3, NPAS4, NTNG1, NDUFV2, TACR1, POU6F1, CACNA1C, TSHB, RELN, ANK3, DIXDC1, GSK3A, SLC6A4, MAOA, CPLX2, GSK3B, CLOCK, NTRK2, GFAP, HTR1A,
GRK3, POMC, PDE4B, HTR2A, DRD5, KMO, TAC1, GAD2, AKR1C4, DISC1
